Disease: combined oxidative phosphorylation deficiency 34
Species: Danio rerio
Database: Alliance of Genome Resources disease annotations
Description: A combined oxidative phosphorylation deficiency typically characterized by congenital sensorineural deafness, increased serum lactate, and hepatic and renal dysfunction that has material basis in homozygous or compound heterozygous mutation in the MRPS7 gene on chromosome 17q25.1.
Identifier: DOID:0111497
Synonyms: COXPD34; MRPS7-related condition; syndromic sensorineural deafness due to combined oxidative phosphorylation defect; syndromic sensorineural deafness due to COXPD; syndromic sensorineural hearing loss due to COXPD
Parent terms: is a autosomal recessive disease; is a combined oxidative phosphorylation deficiency
Evidence codes: IEA electronic annotation

Associated genes (1):
- mrps7 (mitochondrial ribosomal protein S7): implicated via orthology, IEA based on MRPS7 (Hsa)
